Phenotype: Slender long bone
Species: Homo sapiens
Database: Human Phenotype Ontology gene annotations
Description: Reduced diameter of a long bone.
Identifier: HP:0003100
Synonyms: Gracile long bones; Long bones slender; Slender, gracile long tubular bones; Thin long bones; Thin, gracile long bones
Parent terms: is a Abnormal long bone morphology
Child terms with annotated genes: Slender ulna (1); Slender long bones with narrow diaphyses (5)

Genes with this phenotype in their diseases (47):
- MUSK (muscle associated receptor tyrosine kinase): fetal akinesia deformation sequence 1 (OMIM:208150)
- OBSL1 (obscurin like cytoskeletal adaptor 1): 3M syndrome (ORPHA:2616, very frequent); 3M syndrome 2 (OMIM:612921, 5/9)
- TMEM38B (transmembrane protein 38B): osteogenesis imperfecta type 14 (OMIM:615066, 3/3)
- PPP3CA (protein phosphatase 3 catalytic subunit alpha): arthrogryposis, cleft palate, craniosynostosis, and impaired intellectual development (OMIM:618265, 1/1)
- TOMM7 (translocase of outer mitochondrial membrane 7): Garg-Mishra progeroid syndrome (OMIM:620601, 1/1)
- COL1A1 (collagen type I alpha 1 chain): osteogenesis imperfecta type 3 (OMIM:259420)
- COL1A2 (collagen type I alpha 2 chain): osteogenesis imperfecta type 3 (OMIM:259420)
- PIGT (phosphatidylinositol glycan anchor biosynthesis class T): Intellectual disability-seizures-hypophosphatasia-ophthalmic-skeletal anomalies syndrome (ORPHA:369837, very frequent)
- NSMCE2 (NSE2 SUMO ligase component of SMC5/6 complex): Seckel syndrome 10 (OMIM:617253)
- PIK3R1 (phosphoinositide-3-kinase regulatory subunit 1): SHORT syndrome (OMIM:269880, 2/6)
- CDT1 (chromatin licensing and DNA replication factor 1): Ear-patella-short stature syndrome (ORPHA:2554, very frequent); Meier-Gorlin syndrome 4 (OMIM:613804, 4/6)
- SON (SON DNA and RNA binding protein): ZTTK syndrome (ORPHA:500150, occasional)
- DONSON (DNA replication fork stabilization factor DONSON): Meier-Gorlin syndrome 10 (OMIM:621528, 3/3)
- ATP6V0A2 (ATPase H+ transporting V0 subunit a2): wrinkly skin syndrome (OMIM:278250)
- GLE1 (GLE1 RNA export mediator): Lethal congenital contracture syndrome type 1 (ORPHA:1486, frequent)
- FDFT1 (farnesyl-diphosphate farnesyltransferase 1): squalene synthase deficiency (OMIM:618156, 2/3)
- TBCE (tubulin folding cofactor E): autosomal recessive Kenny-Caffey syndrome (OMIM:244460)
- CDC6 (cell division cycle 6): Ear-patella-short stature syndrome (ORPHA:2554, very frequent); Meier-Gorlin syndrome 5 (OMIM:613805, 1/1)
- ERCC1 (ERCC excision repair 1, endonuclease non-catalytic subunit): cerebrooculofacioskeletal syndrome 4 (OMIM:610758, 1/1)
- FBXO11 (F-box protein 11): intellectual developmental disorder with dysmorphic facies and behavioral abnormalities (OMIM:618089, 1/20)
- PCNT (pericentrin): microcephalic osteodysplastic primordial dwarfism type II (OMIM:210720)
- SCN4A (sodium voltage-gated channel alpha subunit 4): congenital myopathy 22B (OMIM:620369, 1/10)
- MGAT2 (alpha-1,6-mannosyl-glycoprotein 2-beta-N-acetylglucosaminyltransferase): MGAT2-congenital disorder of glycosylation (OMIM:212066)
- CDC45 (cell division cycle 45): Ear-patella-short stature syndrome (ORPHA:2554, very frequent)
- CCDC8 (coiled-coil domain containing 8 subunit of 3M complex): 3M syndrome (ORPHA:2616, very frequent); 3M syndrome 3 (OMIM:614205, 2/6)
- ORC4 (origin recognition complex subunit 4): Ear-patella-short stature syndrome (ORPHA:2554, very frequent); Meier-Gorlin syndrome 2 (OMIM:613800, 2/2)
- MAFB (MAF bZIP transcription factor B): Multicentric carpo-tarsal osteolysis with or without nephropathy (ORPHA:2774, very frequent)
- LARP7 (La ribonucleoprotein 7, transcriptional regulator): Alazami syndrome (ORPHA:319671, occasional)
- CCDC134 (coiled-coil domain containing 134): osteogenesis imperfecta, type XXII (OMIM:619795, 3/3)
- LRP5 (LDL receptor related protein 5): osteoporosis-pseudoglioma syndrome (OMIM:259770, 2/4)
- PDGFRB (platelet derived growth factor receptor beta): acroosteolysis-keloid-like lesions-premature aging syndrome (OMIM:601812, 1/4)
- P3H1 (prolyl 3-hydroxylase 1): osteogenesis imperfecta type 8 (OMIM:610915)
- KCNJ2 (potassium inwardly rectifying channel subfamily J member 2): Andersen-Tawil syndrome (OMIM:170390)
- B3GALT6 (beta-1,3-galactosyltransferase 6): spondyloepimetaphyseal dysplasia with joint laxity, type 1, with or without fractures (OMIM:271640)
- CUL7 (cullin 7): 3M syndrome (ORPHA:2616, very frequent); 3M syndrome 1 (OMIM:273750, 2/2)
- NFIX (nuclear factor I X): Malan overgrowth syndrome (ORPHA:420179, frequent); Marshall-Smith syndrome (OMIM:602535); Marshall-Smith syndrome (ORPHA:561, very frequent)
- ITCH (itchy E3 ubiquitin protein ligase): syndromic multisystem autoimmune disease due to ITCH deficiency (OMIM:613385, 1/1)
- GMNN (geminin DNA replication inhibitor): Ear-patella-short stature syndrome (ORPHA:2554, very frequent)
- PIGU (phosphatidylinositol glycan anchor biosynthesis class U): glycosylphosphatidylinositol biosynthesis defect 21 (OMIM:618590, 2/5)
- BRF1 (BRF1 general transcription factor IIIB subunit): cerebellar-facial-dental syndrome (OMIM:616202, 6/6); Cerebellar-facial-dental syndrome (ORPHA:444072, occasional)
- SCARF2 (scavenger receptor class F member 2): van den Ende-Gupta syndrome (OMIM:600920)
- RSPRY1 (ring finger and SPRY domain containing 1): Progressive spondyloepimetaphyseal dysplasia-short stature-short fourth metatarsals-intellectual disability syndrome (ORPHA:457395, frequent)
- ORC1 (origin recognition complex subunit 1): Meier-Gorlin syndrome 1 (OMIM:224690, 3/3); Ear-patella-short stature syndrome (ORPHA:2554, very frequent)
- HARS1 (histidyl-tRNA synthetase 1): Autosomal dominant Charcot-Marie-Tooth disease type 2W (ORPHA:488333, occasional)
- FAM111A (FAM111 trypsin like peptidase A): osteocraniostenosis (OMIM:602361)
- POLR3A (RNA polymerase III subunit A): Wiedemann-Rautenstrauch syndrome (OMIM:264090, 7/7)
- ORC6 (origin recognition complex subunit 6): Ear-patella-short stature syndrome (ORPHA:2554, very frequent); Meier-Gorlin syndrome 3 (OMIM:613803, 1/1)

Further genes annotated to more specific terms (4):
HNRNPH1, VAC14, RAB3GAP2, FIG4
